Gene list: LIN28B-AS1
Species: Homo sapiens
Database: Enrichr library lncHUB lncRNA Co-Expression
Set type: genes whose expression correlates most with the named gene across public RNA-seq samples
Resource: https://amp.pharm.mssm.edu/lnchub/

Genes (100):
AGBL4 AMER3 AMPD2 AP3B2 APLP1 ARHGEF33 ATP1A3 B3GNT4 B4GAT1 BEGAIN BEX1 BSCL2 CAMK2N2 CAMK4 CCDC184 CDH18 CDK5R2 CELF3 CELF4 CHGA CHRNA3 CHRNB2 CPLX2 DDX25 DIABLO
DISP2 DMRTC1 DMRTC1B DUSP26 DYNC1I1 EEF1A2 EGFLAM ENO2 FAIM2 FAM162B FBLL1 GNG3 GNG4 GPR19 GPR22 GPR61 HAND2 HCN1 HNRNPUL2-BSCL2 INA INSM2 ISL1 JPH4 KCNQ2 L1CAM
LIN28B MAB21L1 MAP6 MAPRE3 NAP1L5 NAPB NDRG4 NT5DC2 NYAP1 PCBP3 PHOX2A PHOX2B PTPRN RAB3A RAB3C RALYL REEP2 RGS4 RIMBP2 RIMS3 RIPPLY2 RUNDC3A SCAMP5 SCG2 SCG5
SCN3B SEZ6L2 SHF SLC8A2 SNAP91 ST8SIA3 STMN2 SVOP SYNGR3 SYP SYT1 SYT2 SYT4 TAGLN3 TCEAL7 TERF2IP TH TLX2 TMEM130 TMEM179 TMOD1 TSTD2 UCHL1 VPS33A ZFR2
